GO term: ADP transport
Species: Sus scrofa
Database: Gene Ontology annotations
Description: The directed movement of ADP, adenosine diphosphate, into, out of or within a cell, or between cells, by means of some agent such as a transporter or pore.
Identifier: GO:0015866
Parent terms: is a purine ribonucleotide transport; is a adenine nucleotide transport
Child terms with annotated genes: mitochondrial ADP transmembrane transport (5)
Aspect: biological process
Evidence codes: IBA biological aspect of ancestor; IEA electronic annotation

Genes annotated directly (3):
- SLC25A23 (solute carrier family 25 member 23): involved in, IBA
- SLC25A24 (solute carrier family 25 member 24): involved in, IBA
- SLC25A41 (solute carrier family 25 member 41): involved in, IBA; IEA

Genes annotated directly: involved in, IEA (5):
- SLC17A9 (solute carrier family 17 member 9)
- SLC25A17 (solute carrier family 25 member 17)
- SLC25A4 (solute carrier family 25 member 4)
- SLC25A42 (solute carrier family 25 member 42)
- SLC35B1 (solute carrier family 35 member B1)

Further genes annotated to more specific terms (3):
- SLC25A6 (solute carrier family 25 member 6)
- SLC25A31 (solute carrier family 25 member 31)
- SLC25A5 (solute carrier family 25 member 5)
